UQCRC2 (Homo sapiens): relations recorded in MSigDB transcription factor motif sets

UQCRC2 has its expression controlled by ESRRA; IL10; TGIF1.